GO term: synaptic vesicle maturation
Species: Bos taurus
Database: Gene Ontology annotations
Description: Steps required to form an initiated synaptic vesicle into a fully formed and transmissible synaptic vesicle.
Identifier: GO:0016188
Parent terms: is a vesicle organization; is a developmental maturation
Child terms with annotated genes: synaptic vesicle lumen acidification (9)
Aspect: biological process
Evidence codes: IBA biological aspect of ancestor; ISS sequence or structural similarity

Genes annotated directly (4):
- ZDHHC2 (zinc finger DHHC-type palmitoyltransferase 2): involved in, IBA
- ZDHHC20 (zinc finger DHHC-type palmitoyltransferase 20): involved in, IBA
- STXBP1 (syntaxin binding protein 1): involved in, ISS
- RAB3A (RAB3A, member RAS oncogene family): involved in, ISS

Further genes annotated to more specific terms (9):
ATP6V1D, ATP6V1H, ATP6V0A4, ATP6V1G1, ATP6V1G3, ATP6V0D1, ATP6V1C1, ATP6V0A1, ATP6V1G2
